Organism: Candida albicans SC5314
Source: Candida Genome Database phenotype annotations

Genes whose perturbation gives this phenotype (1):
- CSA2 (Csa2p): null, homozygous diploid, classical genetics PMID:24796871

Phenotype: utilization of iron source: decreased (human hemoglobin)
Parent terms: is a utilization of iron source: decreased
